# hsp90

Organism: Homo sapiens
Source: Harmonizome dataset GeneRIF Biological Term Annotations
Set type: biological term
Association: gene-biological term associations from literature-supported statements describing functions of genes
Measurement: association by literature curation

Genes (241):
ACTN1, AGO2, AGXT, AHR, AHSA1, AICDA, AIP, AIPL1, AKT1, APP, AR, ATF3, ATP5ME, ATR, AURKA, AXL, BAX, BCL2, BDNF, BIRC2, BIRC5, BLM, BRAF, BRCA1, CALM1,
CALR, CAMKMT, CAPN1, CAV1, CBL, CBLB, CDC25A, CDC37, CDKN2A, CFL1, CFTR, CHEK1, CHORDC1, CHUK, CKAP5, CKS1B, CLCN2, CSK, CSNK2A1, CUL5, CXCL8, DAPK1, DKC1, DNAJA1, DNAJB11,
DNAJC7, EGFR, EGLN1, EIF2S1, EIF3C, EIF4E, EIF4ENIF1, EIF4G1, ENG, EPHA2, ERBB2, ERN1, ESR1, ESR2, ETV6, FGF1, FGF2, FGFR3, FKBP5, FKBP8, FLT3, FOS, GABARAPL1, GDNF, GHRHR,
GJA1, GNA12, GRK2, GSK3B, GSTM1, GSTT1, GUCY1A1, GUCY1B1, H3C14, H4C14, HDAC1, HDAC6, HIF1A, HMOX1, HOPX, HSF1, HSF2, HSP90AA1, HSP90AA2P, HSP90AB1, HSP90AB2P, HSP90B1, HSPA1A, HSPA1B, HSPA1L,
HSPA4, HSPA8, HSPB1, HSPD1, HSPE1, HTT, IGF1, IGF1R, IKBKB, IL1B, IL6, ILK, INSR, IRF3, ITPR1, JAK1, JAK2, JUN, KCNH2, KDM4B, KLK1, KMT2A, LAT, LCK, LEP,
LRRK2, MAP3K3, MAP3K7, MAPK3, MAPK7, MAPKAPK2, MAPT, MDM2, MET, MIB1, MIF, MIR27A, MMP9, MSH2, MTOR, NCOA3, NDRG1, NEWENTRY, NFAT5, NFKB1, NKX2-1, NOD1, NOS1, NOS3, NR3C1,
NR3C2, NTRK1, NUDCD2, OGT, P2RX1, P2RY1, P2RY2, PAFAH1B1, PARP1, PCNA, PDPK1, PDXP, PGR, PI4KA, PI4KB, PIDD1, PIK3CG, PIK3R1, PINK1, PIWIL2, PKN2, PLK2, PLK3, PNCK, POLR2A,
PPIA, PPID, PPP5C, PRKCB, PRKCE, PRM2, PTEN, PTGES3, PTK2, PTK6, RAB11A, RACK1, REV1, RIPK1, RNF216, RPAP3, RPS3, RUNX1, S100A6, SACS, SENP3, SGK1, SLC12A2, SLC12A3, SMAD3,
SMYD2, SNCA, SP1, SRC, SRPK1, STAT3, STIP1, STK11, STUB1, SUGT1, TARDBP, TBK1, TEP1, TERC, TERT, TGFB1, TGFBR1, TGFBR2, TH, TNF, TNFSF10, TNK2, TNRC6A, TOMM34, TOMM70,
TOP2A, TP53, TP73, TRAF3IP2, TRAP1, UBE2D1, UBE3C, UNC45A, VCP, WASF3, WASL, WEE1, WNT5A, WT1, WTAP, ZAP70
